Organism: Homo sapiens
Source: Harmonizome dataset GeneRIF Biological Term Annotations
Set type: biological term
Association: gene-biological term associations from literature-supported statements describing functions of genes
Measurement: association by literature curation

Genes (75):
GH1, IL18, LCAT, APOA4, GYS2, LEP, SPARC, TCF7L2, PPY, PYY3, APOA1, TNF, FABP2, LDLR, VCAM1, HADHA, ICAM1, LIPC, SREBF1, PON1, SLC27A1, FGF21, NUCB2, LPL, GHRL,
IAPP, ANGPTL4, PPARG, LEPR, ADIPOQ, F3, NAMPT, SERPINE1, IRS1, SCARB1, APOA2, APP, PPARGC1A, GCG, GIP, APOE, GNB3, APOB, IRF1, SLC5A2, CCK, IGF1, NOS3, PLTP, SST,
F2RL1, INS, MC4R, GFPT2, IL6, APOA5, PPARA, AGT, APOBR, LRP1, APOC3, PYY, MTTP, PLIN1, ABCA1, PLAT, IL1B, NFKB1, APOC1, CETP, ABCG1, SULF2, GCKR, C3, CRP

Set: postprandial
